Organism: Rattus norvegicus
Source: miEAA, KEGG mature

microRNAs (12):
- rno-miR-29a-3p
- rno-miR-15b-5p
- rno-miR-16-5p
- rno-miR-24-3p
- rno-miR-350
- rno-miR-30a-5p
- rno-miR-133a-3p
- rno-miR-34a-5p
- rno-miR-222-3p
- rno-miR-221-3p
- rno-miR-1-3p
- rno-miR-98-5p

microRNA set: Apoptosis - multiple species
